GO term: amino-acid betaine transport
Species: Canis lupus familiaris
Database: Gene Ontology annotations
Description: The directed movement of betaine, the N-trimethyl derivative of an amino acid, into, out of or within a cell, or between cells, by means of some agent such as a transporter or pore.
Identifier: GO:0015838
Synonyms: betaine transport
Parent terms: is a quaternary ammonium group transport; is a modified amino acid transport
Child terms with annotated genes: carnitine transport (5); glycine betaine transport (2)
Aspect: biological process
Evidence codes: IEA electronic annotation

Genes annotated directly (1):
- SLC22A15 (solute carrier family 22 member 15): involved in, IEA

Further genes annotated to more specific terms (7):
- SLC16A9 (solute carrier family 16 member 9)
- SLC22A1 (solute carrier family 22 member 1)
- SLC22A5 (solute carrier family 22 member 5)
- SLC25A20 (solute carrier family 25 member 20)
- SLC6A12 (solute carrier family 6 member 12)
- SLC6A14 (solute carrier family 6 member 14)
- SLC7A6 (solute carrier family 7 member 6)
